Organism: Escherichia coli K-12
Source: Gene Ontology annotations
Aspect: biological process
Evidence codes: IBA biological aspect of ancestor; IGI genetic interaction

Genes annotated directly (1):
- add: acts upstream of or within, IGI with guaA PMID:1998686 | involved in, IBA

GO term: adenosine catabolic process
The chemical reactions and pathways resulting in the breakdown of adenosine, adenine riboside, a ribonucleoside found widely distributed in cells of every type as the free nucleoside and in combination in nucleic acids and various nucleoside coenzymes.
Identifier: GO:0006154
Synonyms: adenosine breakdown; adenosine catabolism; adenosine degradation
Parent terms: is a adenosine metabolic process; is a purine ribonucleoside catabolic process
